Organism: Danio rerio
Source: Gene Ontology annotations
Aspect: biological process
Evidence codes: IBA biological aspect of ancestor

Genes annotated directly (1):
- nmba (neuromedin Ba): involved in, IBA

Further genes annotated to more specific terms (11):
gcga, si:ch211-132f19.7, fshb, gck, si:dkey-206f10.1, mcu, lhb, si:dkey-211g8.9, rfx6, gcgb, aacs

GO term: positive regulation of hormone secretion
Any process that activates or increases the frequency, rate or extent of the regulated release of a hormone from a cell.
Identifier: GO:0046887
Synonyms: up regulation of hormone secretion; up-regulation of hormone secretion; upregulation of hormone secretion
Parent terms: is a positive regulation of cell communication; is a positive regulation of signaling; is a regulation of hormone secretion; is a positive regulation of secretion by cell
Regulates: positively regulates hormone secretion
Child terms with annotated genes: positive regulation of peptide hormone secretion (9); positive regulation of steroid hormone secretion (2)
